Organism: Homo sapiens
Source: Harmonizome dataset GeneRIF Biological Term Annotations
Set type: biological term
Association: gene-biological term associations from literature-supported statements describing functions of genes
Measurement: association by literature curation

Genes (24):
- APEX1 (apurinic/apyrimidinic endodeoxyribonuclease 1)
- BAX (BCL2 associated X, apoptosis regulator)
- BCL2 (BCL2 apoptosis regulator)
- CFLAR (CASP8 and FADD like apoptosis regulator)
- EPCAM (epithelial cell adhesion molecule)
- ERBB2 (erb-b2 receptor tyrosine kinase 2)
- FAS (Fas cell surface death receptor)
- FOXL2 (forkhead box L2)
- FSHR (follicle stimulating hormone receptor)
- GATA4 (GATA binding protein 4)
- IGFBP4 (insulin like growth factor binding protein 4)
- KDR (kinase insert domain receptor)
- MAP1LC3A (microtubule associated protein 1 light chain 3 alpha)
- MICA (MHC class I polypeptide-related sequence A)
- MMP1 (matrix metallopeptidase 1)
- MMP13 (matrix metallopeptidase 13)
- NR5A2 (nuclear receptor subfamily 5 group A member 2)
- PAPPA (pappalysin 1)
- PTHLH (parathyroid hormone like hormone)
- SF1 (splicing factor 1)
- THRB (thyroid hormone receptor beta)
- TNFSF11 (TNF superfamily member 11)
- TP63 (tumor protein p63)
- VEGFA (vascular endothelial growth factor A)

Set: gct
A Giant Cell Tumor (GCT) cell line derived from a human fibrous histiocytoma lung metastasis (Experimental Factor Ontology, EFO_0002182)
